Gene set: Human papillomavirus type 45 early protein (gene: E7)
Species: Homo sapiens
Database: Enrichr library Virus-Host PPI P-HIPSTer 2020
Set type: human proteins that interact, or are predicted to interact, with a virus or viral protein
Resource: http://phipster.org/

Genes (29):
ITGA4 SRC RB1 FN1 STAT1 SFN YWHAZ MSN YWHAQ SMAD3 EGFR RBL1 EZR VCAM1 YWHAH CCNB1 SUMO1 GRB2 ELAVL1 SUMO2 YWHAB RBL2 STAT3 YWHAE UBD
YWHAG SQSTM1 BRCA1 VARS1
